Organism: Homo sapiens
Source: KEA3, PhosphoSitePlus 2021 library
Content: substrates from PhosphoSitePlus

Substrates (4):
MAFA FADD MAP2K7 NOTCH1

Kinase: MAP3K1 (mitogen-activated protein kinase kinase kinase 1)
